Organism: Homo sapiens
Source: DoRothEA, low-confidence levels D and E
Confidence scale: A (highest, curated) to E (lowest, predicted from motifs or co-expression)

Confidence E, positive mode of regulation (362):
UBAP1 ARAP2 NFX1 CHD7 NOM1 ZNF460 FAF2 XRN1 PPP2R2A ARIH1 BRWD3 POLR3A WHAMM CERK UBAP2 NEDD4L RAD54L2 NUP153 RABGGTB LMTK2 USP31 TCF7L2 MAP4K4 C3orf52 CCNJ
PSMD12 ARL5B ZNF562 PSME4 TDG CNOT9 FYRD1 TSSK4 ATP13A3 RNMT DAD1 LETM1 FASTKD2 KPNA6 PRPF38B KDM7A DNM1L JARID2 URB2 XPO4 ZNF217 MAP2K4 UFD1 ATP11B BACH1
PIP5K1A RC3H2 MSRB2 POM121C ZNF264 IPMK TRAPPC10 ZBTB5 BTAF1 ATP6V0A2 LEMD3 ZUP1 ARL8B RRAS MARCHF5 FHIP1A TBC1D22B SAMD8 CD55 ENTPD4 KPNA1 RALGPS2 BAZ1A LTO1 RGPD5
DPY30 EIF2AK3 ARHGAP32 TSC22D2 CMTR2 USP6NL SUPV3L1 DENND2C VTI1A SEC16A MAFG DYNLRB1 ZSWIM6 RREB1 DCP1A AAK1 SLK IKZF5 CAST DCUN1D3 EAF1 GPR75 EIF1AD SETD5 PLEKHA1
PSMD6 SMG1 KHNYN CHD1 NCR3LG1 TOP1 ARL2 SETD6 DHX33 EPS15L1 XPNPEP1 FASTKD4 PROSER1 ESD MDM4 GNA13 NPC1 EBLN2 RPRD1B U2AF1 PCBD1 PLEKHB2 CLN8 SNIP1 RLIM
ETV3 SCAF4 OTUD4 CELF1 PDE12 AQR TUT7 RBBP6 STRN FAM91A1 TNKS2 GATAD2B ARID3B PANK3 UBA6 HECTD1 CAVIN3 PRP4K ADPGK AKAP13 GAPVD1 RNF19A CAPZA1 EWSR1 DHX36
DNAJC2 RLF FBXW7 HMGXB4 CPEB4 MAST4 BLTP3A PRKAG2 PDK1 MAPK6 NUFIP2 NFU1 CBFB SMURF1 ATG16L1 KCMF1 MED13 IST1 SRSF4 ARK2N CAMSAP1 WDR26 CSNK1D OXSR1 NUP58
FEM1B GTPBP2 ERN1 LRIG2 REL FOXK1 RBM15 EHD2 PTPN1 GTF3C2 UBXN4 ZNF770 AP1G1 MXD1 KCNK1 NDUFC1 BAZ2A DHX15 CPEB2 CHD2 CCNT1 ANKLE2 FEM1C AFF4 USP3
ZNF432 SFPQ RAB5A CLIP1 UTP15 ATXN7 POM121 OSBPL2 MED9 YOD1 GTF2IRD1 SELENOI AFG3L2 CSNK1A1 ZNF207 SRPK1 ADAM17 SEC24A UBN1 QTRT2 WAPL CDK12 DDI2 ANKHD1 RDH13
BARD1 AIP NSMCE1 PP2D1 IPPK TENT4A FLVCR1 SCML1 UBAP2L YTHDF3 CWC25 SMURF2 ZNF655 LONRF3 HMGA1 RFWD3 CCDC186 RTL8C WDR37 SH3BP2 FOXJ3 SUPT6H COMMD6 NAA15 NUP214
ACVR1B PSMD11 NOL9 RANBP9 MAPK8 ZNF430 ABL2 KDM3A EDEM1 BRK1 MIMS1 PIGA ENTPD7 RALGDS WDR43 PELI1 CCNK ZNF507 NPAT POLR2A SREK1 MARK3 ERVK3-1 ATRAID SLC11A2
TOR1AIP2 ARHGAP26 TRIO CIAO1 FNIP1 DGKD STK35 SENP5 PRRC2C TMEM41B CCDC85C SMC5 OTUD3 PPFIA1 ZNF8 GTPBP4 COXFA4 RIPK1 NAA25 PURB AGO2 TCERG1 PPP1R15B TBK1 TMEM212
USP15 KDM2A ETF1 GAN UHMK1 YTHDF2 CAMK1 ADNP2 SUSD6 GAREM1 RAB21 MACROH2A1 DR1 RALGAPB DDX52 GPR157 ELL ZNF317 IL12RB2 VCPIP1 RAF1 IRGQ AMMECR1L RNF149 AREL1
RBM34 PPARD NR6A1 CCNT2 SAG ZNF26 PPP4R3A SLC9A8 OTULIN ZNF281 UBE3C CCAR1 PPTC7 ZNF326 ZNF800 MTPAP EEF1AKMT1 NUP50 TNFRSF10B RCOR1 SYNCRIP TET3 SDC4 PSMA6 UBL7
NAV2 MYSM1 FUS ZNF121 RIT1 CLINT1 TTC39B ZSCAN25 RC3H1 GPAT4 RIOK3 LARP4B

Transcription factor: ZBTB43 (zinc finger and BTB domain containing 43)
